Set: UCP3
Species: Homo sapiens
Database: Harmonizome dataset Pathway Commons Protein-Protein Interactions
Description: uncoupling protein 3 (mitochondrial, proton carrier). Mitochondrial uncoupling proteins (UCP) are members of the larger family of mitochondrial anion carrier proteins (MACP). UCPs separate oxidative phosphorylation from ATP synthesis with energy dissipated as heat, also referred to as the mitochondrial proton leak. UCPs facilitate the transfer of anions from the inner to the outer mitochondrial membrane and the return transfer of protons from the outer to the inner mitochondrial membrane. They also reduce the mitochondrial membrane potential in mammalian cells. The different UCPs have tissue-specific expression; this gene is primarily expressed in skeletal muscle. This gene's protein product is postulated to protect mitochondria against lipid-induced oxidative stress. Expression levels of this gene increase when fatty acid supplies to mitochondria exceed their oxidation capacity and the protein enables the export of fatty acids from mitochondria. UCPs contain the three solcar protein domains typically found in MACPs. Two splice variants have been found for this gene.[provided by RefSeq, Nov 2008] (NCBI Entrez Gene Database, 7352)
Link: http://www.ncbi.nlm.nih.gov/gene/7352
Set type: interacting protein
Association: protein-protein associations from low-throughput or high-throughput protein-protein interaction data
Measurement: association by data aggregation

Genes (4):
- YWHAB (tyrosine 3-monooxygenase/tryptophan 5-monooxygenase activation protein beta)
- YWHAG (tyrosine 3-monooxygenase/tryptophan 5-monooxygenase activation protein gamma)
- YWHAQ (tyrosine 3-monooxygenase/tryptophan 5-monooxygenase activation protein theta)
- YWHAZ (tyrosine 3-monooxygenase/tryptophan 5-monooxygenase activation protein zeta)
